microRNA: mmu-miR-3060-5p
Species: Mus musculus
Database: DIANA-TarBase v9

Targets supported by HITS-CLIP (3):
Rab11fip3 Dgkd Trio
